Organism: Rattus norvegicus
Source: Gene Ontology annotations
Aspect: biological process
Evidence codes: ISO sequence orthology

Genes annotated directly (1):
- Entpd4 (ectonucleoside triphosphate diphosphohydrolase 4): involved in, ISO

Further genes annotated to more specific terms (17):
Umps, Uckl1, Nme5, Nme6, Nme2, ENSRNOG00000062879, Nme3, Nme4, Ctps2, Nme1, Nme7, Dhodh, Entpd7, Uck1, Uck2, Ctps1, Cad

GO term: CTP metabolic process
The chemical reactions and pathways involving CTP, cytidine triphosphate.
Identifier: GO:0046036
Synonyms: CTP metabolism
Parent terms: is a nucleoside triphosphate metabolic process; is a pyrimidine ribonucleoside triphosphate metabolic process; is a pyrimidine ribonucleotide metabolic process
Child terms with annotated genes: CTP biosynthetic process (16); CTP catabolic process (1)
